Gene set: cell motility
Species: Homo sapiens
Database: Harmonizome dataset GO Biological Process Annotations 2015
Description: Any process involved in the controlled self-propelled movement of a cell that results in translocation of the cell from one place to another. (Gene Ontology, GO_0048870)
Link: http://amigo.geneontology.org/amigo/term/GO:0048870
Set type: biological process

Genes (759):
LDHC NAV1 C5 MSX2 USP9X CACNA1I MAG AZU1 EDN3 PDGFB PTP4A3 MET MMP14 CATSPER2 CXCL10 ANGPT1 DBH ANG THBD DST ULK1 CSF3R CCL20 FEZF2 SLC9A1
DRD1 SGPL1 MYO18A ENPEP CD34 PAXIP1 CCDC39 BSG PLA2G1B DISC1 MARK2 ANGPT4 DCC TNR NRDC LAMC1 NEUROD4 EPHA3 EPHB1 TOP2B GRB7 CCR4 CYP1B1 AGTR1 VEGFA
TMEM201 SLC16A3 CCL26 EGR3 GRB14 SCARB1 PPARD SLC16A8 DAB2IP FYN APOB NTRK2 CD24 THBS1 KDR PRKCI PIK3CB DCX MDGA1 SORBS2 CCL14 NRP1 PIK3CD MAPT NPHP4
GAB2 F2RL1 PRKCA VAX1 NCKAP1 JAK2 MYH9 BCAR1 CENPV NR2F1 BIN2 IL12A TBX1 DPP4 EGFR KCTD13 ANO6 DIXDC1 TNP2 FGF13 VAV3 USP33 LRP5 NDE1 NKX2-3
PDILT PEX13 GJA1 ARID5B GSK3B ITGA4 MARK1 POFUT3 SELE DNAH8 NRTN ATP1B2 ITGB3 CEACAM1 CD44 USP9Y DDIT4 SHH CCL27 IL1B NDEL1 NTN1 PROX1 GPM6A EPX
CXCL12 NR2F2 FUT8 MESP2 TYK2 BAX TNS1 EPHA4 TGFBR3 PKN3 SLC7A7 CXCL3 ROPN1L RAB1A POMGNT2 SCG2 ING2 CXCR3 CTHRC1 MYH10 GSK3A TNN NODAL IL16 SIX4
PROC PAX6 CCL15 ATP1A4 INSL6 RAC1 EFNB2 CATSPER1 INPP5B HEXB GPX1 PEAK1 DNAAF11 JAML CCDC88A CCL13 F11R CXCL11 CELSR1 ARF4 PTK2 NRCAM KATNA1 PLXNB3 CARMIL1
EPHA8 HRH1 KIT ASCL1 FGFR4 AMOT CXCL16 BARHL2 GLI3 RTN4 ITGA6 SPATA13 CX3CR1 ELANE SHROOM2 LRP6 STAT1 NTRK3 DEPDC1B CXCL13 ABI2 FFAR2 CD47 MEF2C CDH13
PLG CCL3 PPIL2 LCP1 MAP2K1 TNFRSF11A CCR2 PGK2 COL5A1 ZRANB1 DNAAF6 EPS8 TGFB1 VANGL2 NR4A2 RET SPECC1L SNAI2 GDNF NFATC2 ELMO2 FGF8 ADGRE2 CCL28 HMGB1
SLC26A8 CDC42BPA CORO1A ANLN RHOG PLCG1 ID1 ITGB2 ISL1 JAM2 PLPP1 CXADR TEKT3 CCN1 SDC2 FGR JAK3 AAMP DNAAF2 CNTN2 ITGAV CXCL2 CATSPER3 PEX7 FOXB1
HTR2B TSPAN1 NKX2-1 PLAT PSEN1 IFNG PDGFRB RELN LOXL2 TNS3 PSG2 TIAM1 TMF1 SLC7A11 TWIST1 TREM1 HTR6 AVL9 HOXA5 SIRPG BDKRB1 DNAH1 CCR5 FOXJ1 CCL5
DPCD ITGB4 CCL23 MATK SEMA5A SLC7A6 TGFBR1 PTPN11 ARC APBB2 HOXB9 SEMA3F CXCL9 FN1 CEACAM6 FZD3 PRKG1 L1CAM SPNS2 CCL7 PDPK1 PLEKHG5 DNER PLPP3 ADGRA2
APOA1 PODXL SDC4 LIMD1 PTEN MST1 HES1 PDGFRA PIK3CA INTS13 SNAI1 ELP3 DNAAF4 CCL8 SKI MNX1 RHBDF1 YES1 PHACTR4 RPS6KB1 CCL1 RAPGEF2 ALKBH1 EDNRB ZFAND5
SLIRP SLIT2 ROCK1 CCL17 RIC8A H2BC1 KRT2 VAV2 GLG1 ARL13B NRG1 ENG MEGF8 BAMBI DCLK1 APBB1 TUBB2B FBXO45 CCL21 CFL1 CTNNB1 PLTP S1PR1 BTG1 HMGB2
PROP1 ITGAX PHOX2B TNFAIP1 CXCR2 CCK DNAH7 HBEGF RAB13 SHC1 ARRB2 SRF EPB41L5 NALCN OLIG3 FLT1 PECAM1 PPIA PTPRK PPP1R9B ITGA11 CEACAM8 GPR15 PIK3R1 LRRK2
LYN TNK1 THBS4 RASGEF1A SRPX2 F2 JMY DRC1 IL6 FGF10 ARHGAP24 PREX1 NCK2 SYNE2 RHOA PCNT DRD2 PTPN6 IL6R ITGAL FAP S100P PLXND1 CD151 HCK
PRKX CALCA RHOC TYRO3 CXCL1 DNAH6 BIN3 GREM1 SLC7A8 NOX1 CKLF OVOL2 ATP1B3 PLET1 GBX2 RFX3 ARX SFTPD GIPC1 SYK SLC7A9 ADGRG1 HIF1A CD48 AJUBA
STRIP2 CD244 JAK1 ARHGEF5 CAV1 ABL2 TGFB2 PKN1 PIK3R2 PLAU ATOH1 S100A9 GAPDHS SLC7A5 CDKL5 CCL18 SIRPA ROBO3 TAOK2 GFRA3 S100A2 NUP85 MDK TBXT CD84
IL12B CXCR4 PKN2 FER SOX10 CCL25 POU3F2 SDC3 CXCR1 CELSR2 LHX6 LCK FMNL3 CRIPTO TTLL5 ACVR1 KRAS SBDS HRAS MYO9B FOXE1 DOCK8 CCKAR POMK LAMA5
FES TOR1A ITGB7 GPLD1 TMEM18 CEND1 SOX1 MIXL1 ITGA3 PITX2 POU3F3 DOCK4 CSK TSPO DRGX ITGAM CER1 PRKCZ WASF2 PPBP SLC16A1 CD248 ADAM8 FAT2 SETD2
PTK6 ITGA9 EPHB3 CTTN PROCR COL1A1 MATN2 PAK4 SDC1 CD177 SMO XCL2 BARHL1 EPHA2 TBX21 CD2 MERTK PIP5K1A APC SORD OLR1 VAV1 PAX3 C5AR1 CUL3
DOK2 PDE4B WDPCP LTB4R2 ITGA5 CARMIL2 CDK5 FERMT1 ANGPT2 CCL24 PDE4D NOS3 ROBO1 ASPM FMNL1 HAND2 ROPN1B LEF1 TNP1 ETS1 VEGFC SRMS SEMA4C SATB2 ICAM1
IL10 CTNNA2 TNK2 MESP1 LGALS3 GOLPH3 SAA2 NRAS NR4A1 GP6 B4GALT1 SELPLG SH3KBP1 CELF3 ASTN1 PAFAH1B1 LMX1B PF4 CXCL8 EFHC1 PRSS37 DCDC2 SORL1 ESAM POU4F1
SOX18 WNT5A FGF2 PIK3CG GRB2 LURAP1 FGFR1 UMOD TRPM4 SLC3A2 AIMP1 TEKT2 ATP1B1 CCL19 CCR6 PROS1 SCYL3 EMP2 ARHGEF16 NEUROG2 DNAH2 SLC22A16 EDN2 JAGN1 CDK5R2
DOCK1 RPS19 CDC42BPB GBF1 TBX5 SLC7A10 S100A8 NDNF DNAJA1 NCKAP1L CDC42 ADAM17 SEMA3C FRK CLRN1 LYST PDCD10 TEK FGF19 NLRP10 PTK2B INPP5D APCDD1 PARP9 WWC1
TLX3 TBX20 PARD3 SELL SOX8 CCR1 PEX2 CD63 ARTN CCR7 CXCL14 CHL1 SMCP AKAP4 SLC9C1 DDX4 MMP12 CDK5R1 NLRP12 SPOCK1 PLXNB1 EPHB4 SPEM1 CSPG4 CCL22
NEURL1 KIRREL3 SAA1 CHGA SIX3 ASAP3 ACVRL1 ITGA1 GPC6 SRGAP1 KIAA0319 PLXNA2 ANKS1A NET1 VCAM1 CD58 OGDH NANOS1 CORO1B CAP1 ITGA2 HGF ADAMTS12 ZEB2 GATA3
LBP PHACTR1 PF4V1 JAM3 CATSPER4 MMP9 PAK5 SEMA3A PIP5K1C PTPRO PARVA CXCL5 SAA4 EFNB1 SOX17 DRC4 ITGB1BP1 SOS1 PRPF40A SCRIB RBFOX2 SRC AXL S100A12 NDN
EMX2 KRT16 SELP ATN1 FUT7 ITGB1 FAT1 FSCN1 DMRT1 CELSR3 MSN DNAH3 NOTCH1 MMP1 PTK7 ILK ITGA7 CXCL6 CX3CL1 GAS6 XCL1 DAB1 LEMD3 DDR1 DGKZ
CCL2 LHX1 CCL16 BRK1 PRSS3 EFNA1 CCL11 YWHAE FEZF1 FOXC1 FCER1G SSTR4 ABL1 PVR ESR2 JUP COL1A2 KITLG ERBB4 SPP1 CATSPERD SIX1 TNFSF11 H1-6 CDH2
MYO1G EDN1 ZAP70 CDK1 SIX2 CCN2 ARSB PTPRF ARPC5
